Organism: Homo sapiens
Source: ChEA3 tissue library, upper GI
Content: genes co-expressed with the factor in samples of this tissue

Co-expressed genes (300):
RP11-697H10.1 RP11-163G10.4 DUSP1 RP11-759F5.1 KLF2 RP11-1109M24.7 EGR1 NDUFA5P11 SFMBT1 RPL31P52 CHORDC1 RHOB ZNF682 KLF4 ALG6 PHETA2 ADAM7 FOSB TYK2 RP11-216N21.2 TTC33 DNAH1 PES1P2 RP11-380G5.3 UBBP1
C1orf122 C11orf96 ID2 PDCD7 MTND6P19 CTD-2542C24.2 RP11-644F5.10 RPS3AP25 GADD45B MYO16 RPS27AP1 PBX1 AC093838.4 SMCO1 YRDC DLC1 RGS7BP CTLA4 PXYLP1 CDH18 RPL12P35 AP3S2 MOV10L1 RPL23AP83 COMMD6
CREB5 IL11RA GTF2IP11 FOXF2 RPL31P28 METTL25 NCF1 RANBP3 BHMT JUNB FZD1 TRPT1 FOS TMEM220 SRRM1 RPL27AP5 POTEE RP11-644F5.17 CTD-2528L19.3 RPL7P10 HEBP1 CCR6 RP11-111H13.1 RP11-927P21.5 RPL7P31
TCF21 PKD2L2 SEMA4A H3P12 AC016577.1 AC008280.1 NDST3 CCN2 DISP2 TTYH2 PHF23 RP11-218F4.2 TMEM74 MIR1199 PFN4 MSH3 YPEL1 PUS3 NR3C2 SLC2A5 BTNL8 ZNF444 TBC1D29P RPS4XP10 RBMX2P5
HAPLN1 SLC25A45 PPP1R15A TSC22D1 ASAH2B GABRB3 HVCN1 MOCS1 ACVRL1 PWWP3B AQP11 OTX2 CD81 AC009965.1 REPS2 IGFLR1 RP5-1136G2.1 RP11-136C24.1 SPDYE20P RP1-182O16.1 RPL35P3 BTG3 IPO7P2 NPAS3 SERTAD1
SIRAL2 DNAJB1 PRMT9 CYRIA HSP90AA1 JUN RPL34P21 ZNRD2 FAM149A C17orf67 RP11-113A11.1 CXorf38 FKBP6 RP11-492M23.2 FAM43B RAMACL HNRNPCP1 HINFP HSPB6 AP000620.1 PHGR1 ZNF671 RPL7P6 LEFTY1 RPS2P48
BET1 RPS4XP7 CC2D1A ASPRV1 MRPS11 ANO7 RPL9P5 RPL7P23 AC004453.8 SNRPGP8 THYN1 CTD-2410N18.1 PABIR3 CLIP2 QPRT SERBP1P3 DAB2 RPS9 AC068044.1 KAT8 MYO15B NXF1 SYCP2 SPACA4 FANCM
CAMK1 CYP4F8 PCDHB15 OSGEPL1 TTPA NPAP1P3 ZNF766 DNAJB4 RPS15A RP11-832N8.1 NT5C3AP1 PDE8B IER2 PRR27 IP6K2 CALHM2 GPBP1 ACADSB STUM SCARF2 ARHGEF38 SKOR2 KIF4B PALM OR6R2P
HSPA1B PPIAP11 ABCC6 RGL3 NR2F1 AGBL1 LTBP4 AC005363.9 STC1 GSG1L RAB26 PRR32 NDUFA1 THAP11 PVRIG2P CCDC28B SGCD RP11-566K19.12 P2RY6 HIRAP1 AC004692.5 UNC13C BAMBI AC002429.5 CD6
ELF1 ENDOV CTD-3131K8.1 DDI1 SNAI1 ZNF114 RP11-613E4.4 OMP COL9A1 SYT13 RP11-43P8.2 HS3ST2 MIA2 RP11-208G20.3 SLC47A2 IPCEF1 PNPLA2 FCGRT ADAM29 RP11-467M13.3 NANS GPT SHOX2 CTC-209L16.1 TRPM4
ZNF521 MS4A12 CTD-2192J16.17 AMN CMTM1 DNAJA4 ZNF787 NRSN1 SRP14 CTC-398G3.6 RPL36P4 RNF41 GOLGA2 KB-1683C8.1 CATSPER2 PPP6R2 HSD17B2 AC093716.1 OAZ2 GLA SNRPD2P1 SLC6A7 URAD USP9YP12 DPF1
CCDC92B SLAIN1 EMP3 RPL17P3 AC024060.1 RP11-434H6.2 LYPD4 RP11-47A17.2 PRB1 AC011742.5 RNF139 Z83313.1 STAT2 FOXF1 B3GALNT1P1 NXPE1 SPMAP2L SLC30A8 RPL8P2 MYO1F RPS29 POU3F3 KDELR2 DADB-127H9.10 RP11-578F21.6

Transcription factor: JUND (JunD proto-oncogene, AP-1 transcription factor subunit)
